Organism: Caenorhabditis elegans
Source: WormBase anatomy annotations

Genes expressed here (5):
- hcp-3 (Histone H3-like centromeric protein hcp-3): uncertain, WBPaper00005281
- egl-18 (Putative transcription factor egl-18): WBPaper00004833
- ten-1 (EGF-like domain-containing protein;Teneurin-1;Tox-GHH domain-containing protein): WBPaper00025239
- nhr-2 (Nuclear hormone receptor family member nhr-2): uncertain, WBPaper00002779
- elt-6 (Transcription factor elt-6): WBPaper00004833

Genes expressed here: WBPaper00040986 (6):
- zip-8 (bZIP transcription factor 8)
- myrf-2 (Myelin regulatory factor homolog 2, N-terminal)
- F21D5.9 (C2H2-type domain-containing protein)
- pbrm-1 (Bromo domain-containing protein;HMG box domain-containing protein)
- dsl-1 (Delta-like protein dsl-1)
- C25D7.10 (TPT domain-containing protein)

Structure: ABplpaappp
embryonic cell
Identifier: WBbt:0006568
Parent terms: is a embryonic cell
